Compound: prochlorperazine
Species: Rattus norvegicus
Database: DrugCentral

Targets (5):
- Htr1b (5-hydroxytryptamine receptor 1B): pKi 5.919; gpcr
- Adra1a (adrenoceptor alpha 1A): pIC50 7.49; gpcr
- Pgrmc1 (progesterone receptor membrane component 1): pKi 6.381; membrane receptor
- Adra1b (adrenoceptor alpha 1B): pKi 7.31; gpcr
- Htr1a (5-hydroxytryptamine receptor 1A): pIC50 6.02; gpcr
